Organism: Mus musculus
Source: miEAA, GO Annotations indirect mature

microRNAs (11):
- mmu-miR-1839-5p
- mmu-miR-298-5p
- mmu-miR-3082-3p
- mmu-miR-31-5p
- mmu-miR-3102-5p
- mmu-miR-329-3p
- mmu-miR-362-3p
- mmu-miR-5123
- mmu-miR-546
- mmu-miR-709
- mmu-miR-804

microRNA set: immune response in nasopharyngeal-associated lymphoid tissue (GO:0002395)
